Organism: Gallus gallus
Source: Gene Ontology annotations
Aspect: molecular function
Evidence codes: IBA biological aspect of ancestor; IDA direct assay; IEA electronic annotation

Genes annotated directly (4):
- DCK2: enables, IDA PMID:27906638; IEA; IBA
- DCK: enables, IDA PMID:27906638; IEA
- TK2: enables, IEA; IBA
- DGUOK: enables, IBA

GO term: deoxycytidine kinase activity
Catalysis of the reaction: NTP + deoxycytidine = NDP + CMP.
Identifier: GO:0004137
Parent terms: is a deoxynucleoside kinase activity
